Prolactin (PRL)
Therapeutic Target Database, discontinued target

Gene: PRL
Synonyms: GHA1
Class: Somatotropin/prolactin
Function: Prolactin acts primarily on the mammary gland by promoting lactation.

Drugs by highest clinical status
Discontinued in Phase 2: NTx-488 (modulator)
